Organism: Mus musculus
Source: CellMarker 2.0
Tissue: Blood
Condition: Pancreatic Cancer (circulating)

Marker genes (2):
- Chka (choline kinase alpha): reported as CK; experiment (PMID 22763454)
- Epcam (epithelial cell adhesion molecule): experiment (PMID 22763454)

Cell type: Cancer cell, Blood, Pancreatic Cancer (circulating)
Cell Ontology: CL:0001064
Papers: RNA sequencing of pancreatic circulating tumour cells implicates WNT signalling in metastasis. Nature 2012 (PMID 22763454)
